methylenetetrahydrofolate dehydrogenase (NADP+) activity
Schizosaccharomyces pombe, Gene Ontology annotations

Catalysis of the reaction: (6R)-5,10-methylene-5,6,7,8-tetrahydrofolate + NADP+ = (6R)-5,10-methenyltetrahydrofolate + NADPH.

Identifier: GO:0004488
Parent terms: is a oxidoreductase activity, acting on the CH-NH group of donors, NAD or NADP as acceptor
Aspect: molecular function
Evidence codes: IBA biological aspect of ancestor; IDA direct assay; IEA electronic annotation; ISS sequence or structural similarity

Genes annotated directly (3):
- ade9 (trifunctional formate-tetrahydrofolate ligase/methenyltetrahydrofolate cyclohydrolase/methylenetetrahydrofolate dehydrogenase): enables, IEA; ISS; IBA
- thf1 (C1-5,6,7,8-tetrahydrofolate (THF) synthase, trifunctional enzyme Thf1): enables, IDA PMID:8226914; IEA; IBA
- mtd1 (methylenetetrahydrofolate reductase): enables, IEA
